cyclic purine nucleotide metabolic process
Macaca mulatta, Gene Ontology annotations

The chemical reactions and pathways involving a cyclic nucleotide, a nucleotide in which the phosphate group is in diester linkage to two positions on the sugar residue and the base is a purine.

Identifier: GO:0052652
Synonyms: cyclic purine nucleotide metabolism
Parent terms: is a purine nucleotide metabolic process; is a cyclic nucleotide metabolic process
Child terms with annotated genes: cAMP metabolic process (18); cGMP metabolic process (13)
Aspect: biological process
Evidence codes: IEA electronic annotation

Genes annotated directly: involved in, IEA (4):
- AMPD2 (adenosine monophosphate deaminase 2)
- ARAP1 (ArfGAP with RhoGAP domain, ankyrin repeat and PH domain 1)
- PDE2A (phosphodiesterase 2A)
- PDE2A3

Further genes annotated to more specific terms (30):
ADCY1, ADCY10, ADCY2, ADCY3, ADCY4, ADCY5, ADCY6, ADCY7, ADCY8, ADCY9, AGGF1, EPHA2, GUCY1A1, GUCY1A2, GUCY1B1, GUCY2C, GUCY2D, GUCY2F, NPPA, NPPB, NPPC, NPR1, NPR2, PDE4A, PDE4B,
PDE4C, PDE4D, PDE8A, PDE8B, PDE9A
